# beta-carotene 15,15'-dioxygenase activity

Organism: Rattus norvegicus
Source: Gene Ontology annotations
Aspect: molecular function
Evidence codes: IBA biological aspect of ancestor; IDA direct assay; IEA electronic annotation; ISO sequence orthology; ISS sequence or structural similarity

Catalysis of the reaction: all-trans-beta-carotene + O2 = 2 all-trans-retinal.

Genes annotated directly (3):
- Bco2 (beta-carotene oxygenase 2): enables, IBA
- Rpe65 (retinoid isomerohydrolase RPE65): enables, IBA
- Bco1 (beta-carotene oxygenase 1): enables, IDA PMID:12468597; IEA; ISS; IBA; 1 more

Identifier: GO:0003834
Parent terms: is a oxidoreductase activity, acting on single donors with incorporation of molecular oxygen, incorporation of two atoms of oxygen
